Set: Cancellous_bone
Species: Homo sapiens
Database: Enrichr library Jensen TISSUES
Set type: genes or proteins expressed in a tissue or cell type
Resource: http://tissues.jensenlab.org/

Genes (42):
NFATC1, MMP13, KNTC1, SPP1, MEPE, IHH, ESR1, S100G, SOST, PTH, ESR2, TAF8, RUNX2, DKK1, IL6, CALCA, PPARG, TGFB1, BMP7, PTHLH, FGF2, MGAM, NHERF1, CTNNB1, SP7,
CWC22, BMP2, PTH1R, CTSK, IGF1, WNT10B, BGLAP, FGF23, COL1A1, HYLS1, IBSP, TNFRSF11A, SPARC, SLC7A11, TNFSF11, ACP5, LEP
